Organism: Homo sapiens
Source: Rat Genome Database disease ontology annotations
Evidence codes: IAGP association of genotype and phenotype

Genes annotated directly (1):
- CACNA1D (calcium voltage-gated channel subunit alpha1 D): IAGP from ClinVar; IAGP from OMIM; IAGP from ClinVar PMID:21131953; 3 more

Disease: Sinoatrial Node Dysfunction and Deafness
Identifier: DOID:9004852
Synonyms: SANDD
Parent terms: is a Bradycardia; is a Deafness
